olfactory receptor activity
Homo sapiens, Gene Ontology annotations

Combining with an odorant and transmitting the signal from one side of the membrane to the other to initiate a change in cell activity in response to detection of smell.

Identifier: GO:0004984
Synonyms: odorant receptor activity
Parent terms: is a transmembrane signaling receptor activity
Child terms with annotated genes: G protein-coupled olfactory receptor activity (8)
Aspect: molecular function
Evidence codes: IBA biological aspect of ancestor; IDA direct assay; IEA electronic annotation; IMP mutant phenotype; ISS sequence or structural similarity; NAS non-traceable author statement; TAS traceable author statement

Genes annotated directly (41):
- OR6A2 (olfactory receptor family 6 subfamily A member 2): enables, NAS PMID:14983052; IEA; IBA
- OR3A4P (olfactory receptor family 3 subfamily A member 4 pseudogene): enables, NAS PMID:8004088; IEA; IBA
- OR51E2 (olfactory receptor family 51 subfamily E member 2): enables, IDA PMID:19389702; IMP PMID:29249973; IEA; IBA
- OR1Q1 (olfactory receptor family 1 subfamily Q member 1): enables, NAS PMID:9119360; IEA; IBA
- OR51B5 (olfactory receptor family 51 subfamily B member 5): enables, NAS PMID:11121057; IEA; IBA
- OR7A5 (olfactory receptor family 7 subfamily A member 5): enables, NAS PMID:9119360; IEA; IBA
- OR51V1 (olfactory receptor family 51 subfamily V member 1): enables, NAS PMID:11121057; IEA; IBA
- OR51B4 (olfactory receptor family 51 subfamily B member 4): enables, NAS PMID:11121057; IEA; IBA
- OR1D2 (olfactory receptor family 1 subfamily D member 2): enables, IDA PMID:12663925; IEA; IBA
- OR2D2 (olfactory receptor family 2 subfamily D member 2): enables, NAS PMID:9787077; IEA; IBA
- OR52A5 (olfactory receptor family 52 subfamily A member 5): enables, NAS PMID:11121057; IEA; IBA
- OR8B8 (olfactory receptor family 8 subfamily B member 8): enables, NAS PMID:9119360; IEA; IBA
- OR1E1 (olfactory receptor family 1 subfamily E member 1): enables, NAS PMID:1370859; IEA; IBA
- OR4M1 (olfactory receptor family 4 subfamily M member 1): enables, IDA PMID:31230984; IEA; IBA
- OR10J5 (olfactory receptor family 10 subfamily J member 5): enables, IDA PMID:25791473; IMP PMID:28842679; IEA; IBA
- OR4D1 (olfactory receptor family 4 subfamily D member 1): enables, NAS PMID:9119360; IEA; IBA
- OR51M1 (olfactory receptor family 51 subfamily M member 1): enables, NAS PMID:11121057; IEA; IBA
- OR8G3 (olfactory receptor family 8 subfamily G member 3 (gene/pseudogene)): enables, NAS PMID:9119360; IEA; IBA
- OR10A5 (olfactory receptor family 10 subfamily A member 5): enables, NAS PMID:9787077; IEA; IBA
- OR2S2 (olfactory receptor family 2 subfamily S member 2): enables, NAS PMID:14983052; IEA; IBA
- OR10A3 (olfactory receptor family 10 subfamily A member 3): enables, NAS PMID:1370859; IEA; IBA
- OR51J1 (olfactory receptor family 51 subfamily J member 1): enables, NAS PMID:11121057; IEA; IBA
- OR6C3 (olfactory receptor family 6 subfamily C member 3): enables, NAS PMID:10706615; IEA; IBA
- OR1G1 (olfactory receptor family 1 subfamily G member 1): enables, IDA PMID:25043138; IEA; IBA
- OR51B6 (olfactory receptor family 51 subfamily B member 6): enables, NAS PMID:11121057; IEA; IBA
- OR51I2 (olfactory receptor family 51 subfamily I member 2): enables, NAS PMID:11121057; IEA; IBA
- OR5AC2 (olfactory receptor family 5 subfamily AC member 2): enables, NAS PMID:10706615; IEA; IBA
- OR52D1 (olfactory receptor family 52 subfamily D member 1): enables, NAS PMID:11121057; IEA; IBA
- OR2AT4 (olfactory receptor family 2 subfamily AT member 4): enables, IDA PMID:24999593; IDA PMID:30228264; IEA; IBA
- OR2M4 (olfactory receptor family 2 subfamily M member 4): enables, NAS PMID:9119360; IEA; IBA
- OR3A1 (olfactory receptor family 3 subfamily A member 1): enables, TAS PMID:8647456; IEA; IBA
- OR4C12 (olfactory receptor family 4 subfamily C member 12): enables, IEA; ISS (part of glucose homeostasis; occurs in plasma membrane; directly positively regulates G protein activity); IBA
- OR8G1 (olfactory receptor family 8 subfamily G member 1): enables, NAS PMID:9119360; IEA; IBA
- OR2C1 (olfactory receptor family 2 subfamily C member 1): enables, TAS PMID:9847080; IEA; IBA
- OR5F1 (olfactory receptor family 5 subfamily F member 1): enables, NAS PMID:9787077; IEA; IBA
- GPR148 (G protein-coupled receptor 148): enables, IBA
- OR2H2 (olfactory receptor family 2 subfamily H member 2): enables, TAS PMID:7665158; IEA; IBA
- OR6C2 (olfactory receptor family 6 subfamily C member 2): enables, NAS PMID:10706615; IEA; IBA
- OR1D5 (olfactory receptor family 1 subfamily D member 5): enables, TAS PMID:1315913; IEA; IBA
- OR51I1 (olfactory receptor family 51 subfamily I member 1): enables, NAS PMID:11121057; IEA; IBA
- OR1C1 (olfactory receptor family 1 subfamily C member 1): enables, NAS PMID:9119360; IEA; IBA

Genes annotated directly: enables, IEA; IBA (379):
OR2T34, OR4C15, OR6Q1, OR6J1, OR2T11, OR5BS1, OR51Q1, OR5M11, OR5AL1, OR52L2P, OR6S1, OR2K2, OR1R1, OR10G3, OR4F21, OR2G6, OR6X1, OR1S1, OR13D1, OR10T2, OR8I2, OR4B1, OR5K4, OR51D1, OR10A7,
OR8D4, OR5AU1, OR4N4, OR52N2, OR7D4, OR4M2, OR2A25, OR2W6P, OR2H1, OR52I1, OR5M10, OR1E2, OR4F6, OR52E6, OR2L2, OR5P2, OR56A3, OR56B1, OR1L3, OR7A2P, OR6P1, OR10K1, OR10D3, OR5AC1, OR4M2B,
OR52N5, OR4E1, OR3A2, OR1F1, OR5B17, OR13G1, OR5M8, OR14C36, OR8U8, OR10R2, OR52A1, OR6C4, OR1K1, OR6M1, OR5I1, OR2B8, OR1J2, OR7G2, OR5K3, OR51A2, OR9Q2, OR2B6, OR4K5, OR4F15, OR7C2,
OR52H1, OR5T1, OR10Z1, OR1F12P, OR5M9, OR52K2, OR52E1, OR4X2, OR1F2P, OR4F17, OR7A17, OR6C75, OR10J6P, OR6Y1, OR8D1, OR2M5, OR14K1, OR5AK3P, OR13A1, OR2G3, OR4C45, OR1J4, OR2T8, OR4C11, OR2V1,
OR4K15, OR2F1, OR2T12, OR2I1, OR4K3, OR5H8, OR13J1, OR6N1, OR2T2, OR2A5, OR8U3, OR8J2, OR5B2, OR52E8, OR51F2, OR6C68, OR2C3, OR5J2, OR1B1, OR51S1, OR52A4P, OR2A14, LOC124905359, OR2T33, OR5V1,
OR4D10, OR10AC1, OR2L8, OR4A16, OR2AP1, OR4D9, OR5M1, OR52L1, OR6T1, OR4C16, OR4C3, OR2A1, OR5AR1, OR2W1, OR10S1, OR6K2, OR9I1, OR8K3, OR4Q3, OR4L1, OR2A7, OR2Z1, OR13C7, OR5M3, OR4X1,
OR2T29, OR5K1, OR5C1, OR2T35, OR9Q1, OR8J3, OR10H4, OR8H3, OR5P3, OR2T6, OR52N4, OR13C4, OR51G1, OR10H2, OR5D13, OR4K1, OR52R1, OR1N2, OR8G2P, OR2G2, OR6B2, OR2B2, OR13C8, OR52B2, OR52W1,
OR51G2, LOC112268384, OR2T7, OR4N2, OR6K3, OR2M7, OR5W2, OR6F1, OR51A7, OR5AP2, OR4S1, OR1J1, OR10AD1, OR4C6, OR11L1, OR8S1, OR51F1, OR1D4, OR1S2, OR4D11, OR5T2, OR2J3, OR7G3, OR13H1, OR52B4,
OR5H14, OR13C9, OR4D2, OR10AG1, OR2T27, OR10Q1, OR1M1, OR7G1, OR10J1, OR7C1, OR56A5, OR5B12, OR1L4, OR1N1, OR10C1, OR1L1, OR8J1, OR52J3, OR52E4, OR2Y1, OR2B3, OR5H2, OR6C65, OR10G7, OR13C3,
OR2F2, OR8H1, OR52Z1, OR2A4, OR4K17, OR5A2, OR2M3, OR7E24, OR13C5, OR14L1, OR8B4, OR6B1, OR51H1, OR4C5, OR10G9, OR6C6, OR8K5, OR2M2, OR2T5, OR52E2, OR10J4, OR56B4, OR10J3, OR8H2, OR9G4,
OR5D3, OR8U1, OR6C74, OR4F16, OR5B3, OR5G3, OR4N5, OR52B6, OR13C6P, OR5AS1, OR2J2, OR8K1, OR2T3, OR56A4, OR13F1, OR4F4, OR52E5, OR5L1, OR4E2, OR5L2, OR8D2, OR14A16, OR4A5, OR4S2, OR51E1,
OR2L3, OR2W5, OR5A1, OR2T10, OR4D5, OR1P1, OR1E3, OR1L6, OR4D6, OR10H3, OR52N1, OR8B3, OR2AE1, OR10G8, OR2L5, OR5B21, OR5H1, OR52P1, OR6C70, OR10G2, OR5AK2, OR6C1, OR2L13, OR5D14, OR8U9,
OR4A8, OR1A1, OR2AG2, OR1L8, OR4A47, OR2D3, OR4F5, OR51T1, OR6N2, OR51B2, OR5K2, OR5T3, OR10H5, OR2J1, OR10A6, OR2AG1, OR7A10, OR10V1, OR10A2, OR4P4, OR52K1, OR10G6, OR2T4, OR12D1, OR2T1,
OR1A2, OR14J1, OR51C1, OR9K2, OR2B11, OR4C46, OR2A12, OR3A3, OR56A1, OR2A2, OR4K14, OR2AJ1, OR51A4, OR4C13, OR52I2, OR5H15, OR4N4C, OR12D3, OR10G4, OR2AK2, OR2V2, OR4K13, OR6V1, OR4A15, OR52M1,
OR5AN1, OR4A4P, OR6K6, OR10K2, OR5D18, OR4Q2, OR7D2, OR1I1, OR51L1, OR10H1, OR14A2, OR13C2, OR8B12, OR14I1, OR10A4, OR6C76, OR6B3, OR4K2, OR12D2, OR8B2, OR56B2, OR10P1, OR5D16, OR5H6, OR2W3,
OR8G5, OR10D4P, OR10W1, OR8A1

Genes annotated directly: enables, IEA (16):
- A0A2R8Y5I8
- OR10X1 (olfactory receptor family 10 subfamily X member 1)
- OR11A1 (olfactory receptor family 11 subfamily A member 1)
- OR11G2 (olfactory receptor family 11 subfamily G member 2)
- OR11H1 (olfactory receptor family 11 subfamily H member 1)
- OR11H12 (olfactory receptor family 11 subfamily H member 12)
- OR11H2 (olfactory receptor family 11 subfamily H member 2)
- OR11H4 (olfactory receptor family 11 subfamily H member 4)
- OR11H6 (olfactory receptor family 11 subfamily H member 6)
- OR11H7 (olfactory receptor family 11 subfamily H member 7 (gene/pseudogene))
- OR9A1P (olfactory receptor family 9 subfamily A member 1 pseudogene)
- OR9A2 (olfactory receptor family 9 subfamily A member 2)
- OR9A4 (olfactory receptor family 9 subfamily A member 4)
- OR9G1 (olfactory receptor family 9 subfamily G member 1)
- OR9G9 (olfactory receptor family 9 subfamily G member 9)
- OR9H1 (olfactory receptor family 9 subfamily H member 1 (gene/pseudogene))
